Organism: Candida albicans SC5314
Source: Gene Ontology annotations
Aspect: biological process
Evidence codes: IBA biological aspect of ancestor

Shown not to apply (1):
- VMA13 (H(+)-transporting V1 sector ATPase subunit H): involved in, IBA

GO term: lysosomal lumen acidification
Any process that reduces the pH of the lysosomal lumen, corresponding to an increase in hydrogen ion concentration.
Identifier: GO:0007042
Synonyms: lysosome pH reduction
Parent terms: is a vacuolar acidification
